Organism: Homo sapiens
Source: Gene Ontology annotations
Aspect: molecular function
Evidence codes: IEA electronic annotation

Genes annotated directly (1):
- ALLC: enables, IEA

GO term: allantoicase activity
Catalysis of the reaction: allantoate + H2O = (S)-ureidoglycolate + urea.
Identifier: GO:0004037
Synonyms: allantoine amidinohydrolase activity
Parent terms: is a hydrolase activity, acting on carbon-nitrogen (but not peptide) bonds, in linear amidines
